Organism: Homo sapiens
Source: TISSUES (Jensen lab), knowledge channel; confidence from 1 to 5
Aspect: BrendaTissueOBO

Genes annotated directly: confidence 4, UniProtKB-RC (1490):
AAGAB, AARSD1, ABCB8, ABCF3, ABCG2, ABCG4, ABHD13, ABHD5, ABLIM2, ABR, ABTB3, ACAP3, ACAT2, ACES_HUMAN, ACLY, ACOT7, ACP1, ACSF2, ACTR3B, ACTR8, ACVR2A, ADAR, ADCY2, ADCY3, ADCYAP1R1,
ADD1, ADGRA2, ADGRV1, ADH4, ADIPOR2, ADM, ADORA1, ADORA2A, ADRA1A, ADRA1D, AFDN, AFTPH, AGBL4, AGPAT5, AGTPBP1, AHCYL2, AIDA, AIF1L, AIFM2, AIFM3, AKAIN1, AKAP13, AKAP6, AKAP7, AKAP8L,
AKR1B1, ALDH18A1, ALDH1L1, ALDH4A1, ALDH6A1, ALDH7A1, ALPL, AMIGO1, AMZ2, ANAPC4, ANGPT2, ANK3, ANKRD28, ANKRD34A, ANKS1B, ANO10, ANO3, ANXA6, AP1S1, AP3B2, AP3S2, APBB1, APP, ARAP3, ARB2A,
ARFGAP2, ARG2, ARHGAP21, ARHGAP33, ARHGAP36, ARHGAP44, ARHGDIA, ARHGEF28, ARHGEF3, ARHGEF33, ARHGEF7, ARHGEF9, ARID4B, ARL13B, ARL8A, ARL8B, ARMC6, ARNT2, ARPP19, ARPP21, ASB8, ASIC2, ASMT, ASPH, ASPHD2,
ASTE1, ATAD3C, ATG13, ATG14, ATG2A, ATIC, ATOH8, ATOSB, ATP10B, ATP13A2, ATP13A4, ATP2B1, ATP2B2, ATP5MC3, ATP6AP2, ATP6V0A1, ATP6V1A, ATP6V1B2, ATP8A2, ATRNL1, ATXN10, ATXN2L, ATXN7L3, AZIN2, B3GALT2,
BACC1, BAIAP3, BASP1, BBS10, BCAN, BCAS1, BCKDHB, BCLAF3, BCOR, BCORL1, BEGAIN, BEST1, BLMH, BLTP1, BLTP2, BMP8B, BMPER, BMPR2, BRF1, BRF2, BRINP3, BRIX1, BRK1, BRSK2, BTBD10,
BTBD7, BTD, BTN2A2, BTN3A1, BUD13, C14orf132, C1orf35, C1QTNF3, C1QTNF8, C1QTNF9, C1QTNF9B, C2CD4C, C2CD5, C9orf72, CA10, CACNA1A, CACNA1C, CACNA1E, CACNB1, CACNB4, CACNG3, CACNG4, CACNG5, CADM2, CADM4,
CADPS, CALB1, CALCR, CALD1, CAMKK1, CAMKK2, CAMTA2, CANT1, CAP2, CAPN15, CAPN5, CAPZA2, CARM1, CARNS1, CASQ2, CBFA2T2, CBR1, CCAR2, CCDC167, CCDC3, CCDC77, CCDC88A, CCKBR, CCN3, CCNL2,
CCNO, CCSER2, CCT2, CD164, CD47, CD55, CD99L2, CDC42, CDC50A, CDH1, CDH12, CDH4, CDIP1, CDK18, CDK5R2, CDK5RAP2, CDKL2, CELF6, CENPN, CEP44, CES4A, CES5A, CFAP52, CFAP91, CFC1,
CFC1B, CFLAR, CGN, CHCHD7, CHD6, CHIC1, CHID1, CHML, CHMP3, CHMP5, CHN1, CHN2, CHP2, CHRFAM7A, CHRNA4, CHRNA6, CHRNA7, CHRNB2, CHRNB3, CINP, CISD3, CKB, CKMT1A, CKMT1B, CLCN6,
CLDND1, CLEC18A, CLIC6, CLK1, CLNS1A, CLSTN1, CLTA, CMKLR2, CMSS1, CMTM8, CNIH4, CNN3, CNNM1, CNNM3, CNOT12, CNPY3, CNR1, CNTN1, COMMD1, COPB1, COPS3, COPZ1, COQ10B, COQ6, CORO2B,
COX10, COX4I1, COX7A2, CPE, CPEB4, CPED1, CPNE8, CPT1C, CREBZF, CREG2, CRELD1, CRHBP, CRHR1, CRHR2, CRTC1, CSAD, CSTPP1, CTNNA1, CTNNA2, CTNNB1, CTXN2, CUL9, CWF19L1, CX3CR1, CYB561,
CYB5D2, CYCS, CYFIP2, CYP26B1, CYP2D6, CYP46A1, CYP7B1, D2HGDH, DAOA, DAPK1, DBNDD1, DCLK1, DCLK2, DCTN6, DDB1, DDI2, DDOST, DDX17, DDX23, DDX3X, DDX41, DEAF1, DENND1A, DENND5A, DEPDC4,
DGCR6L, DGKH, DHRS11, DHX29, DKFZP761J1410, DLD, DMAC2L, DMTN, DNAAF1, DNAAF4, DNAAF5, DNAH6, DNAH7, DNAJA1, DNAJA2, DNAJC24, DNAJC5, DNALI1, DNER, DNM1L, DOP1A, DPF1, DPP10, DPP6, DPYSL5,
DRC1, DRC11, DRC8, DRD2, DRD5, DST, DTNA, DYNLT3, E5RGE8_HUMAN, E7EPS1_HUMAN, E9PPC7_HUMAN, ECEL1, ECPAS, EEF1A2, EEF1E1, EFNB3, EFS, EGLN1, EHD3, EHHADH, EIF2AK1, EIF3F, EIF5A, ELAC2, ELAVL3,
ELK1, ELMOD1, ELOA, ELOVL7, ELP1, ELP3, ELP5, EMC1, EMC7, EML2, EML4, EMX2, ENC1, ENKUR, ENO2, ENTPD5, ENTPD6, ENTREP2, ENTREP3, ENY2, EOGT, EPB41L1, EPHA4, EPHX1, EPOR,
EPS8L2, ERBB3, ERCC6L2, ERMARD, ERMP1, ETNPPL, ETV3L, ETV4, EVA1C, EVI2A, EVL, EXD1, EXD2, EXOG, EXT2, EXTL2, EYA3, EZH1, F8, FAAP20, FABP3, FAIM2, FAM107B, FAM169A, FAM171B,
FAM20B, FAM234A, FAM234B, FAM3A, FARS2, FARSB, FAXDC2, FBXL4, FBXL5, FBXW11, FDFT1, FDXR, FGD6, FGF12, FICD, FIP1L1, FLI1, FLII, FLRT1, FLYWCH1, FMNL2, FN1, FOLH1, FOXJ3, FOXP2,
FOXRED1, FRA10AC1, FRAS1, FRMD4A, FRMPD2, FRMPD4, FRS2, FUT8, FXYD6, FYRD1, FYTTD1, GABARAP, GABARAPL2, GABBR2, GABRA2, GABRA4, GABRG1, GABRG2, GAL3ST4, GALNT11, GALNT17, GALNT2, GALR2, GAP43, GAPT,
GARNL3, GARS1, GBGT1, GCA, GCLC, GDPD2, GEM, GEN1, GFRA1, GFRA3, GIN1, GJB1, GJB6, GK5, GLRB, GLTP, GLUD1, GM2A, GMFB, GNA12, GNA13, GNA14, GNAQ, GNE, GNG3,
GNG7, GNPDA2, GOLT1B, GON4L, GOT2, GPBP1, GPI, GPR12, GPR155, GPR17, GPR183, GPR61, GPR85, GPT2, GRAMD2A, GRIA1, GRIA3, GRID1, GRIK4, GRIK5, GRIN1, GRM2, GSDME, GSKIP, GSN,
GSS, GSTK1, GSTM5, GTF2H1, GTF3C3, GTPBP10, GTPBP8, H2BC11, H2BC18, H3BMM0_HUMAN, H3BQ75_HUMAN, H3C1, H3C10, H3C11, H3C12, H3C2, H3C3, H3C4, H3C6, H3C7, H3C8, HAAO, HACE1, HADHA, HAP1,
HARS1, HAUS8, HAX1, HBS1L, HCFC2, HDAC10, HDX, HEATR5B, HEBP1, HECTD2, HERC3, HERC6, HHAT, HIPK2, HLA-B, HLF, HM13, HMBOX1, HMGN3, HMGN4, HOGA1, HOMER1, HOMER2, HOXA10, HOXD1,
HPCA, HPCAL4, HPGDS, HS3ST5, HS6ST1, HS6ST2, HS6ST3, HSDL2, HSP90AB1, HSPA13, HSPBP1, HTR2C, HTR3A, HTR4, HTR6, HTT, HYDIN, I3L0M8_HUMAN, ICE1, ID2, ID3, IDH2, IDH3A, IFI16, IFIT5,
IFNGR1, IFRD1, IFT22, IL13RA1, IL34, IMP4, IMPA1, ING2, ING5, INPPL1, INTS3, INTU, IPO9, ITGA3, ITGA6, ITIH5, ITM2C, ITPKB, IWS1, JADE1, JAKMIP1, JAZF1, JMJD1C, JMY, KALRN,
KCNA1, KCNAB1, KCNAB2, KCNB1, KCNC2, KCND2, KCND3, KCNE4, KCNH2, KCNH6, KCNIP3, KCNIP4, KCNJ1, KCNJ13, KCNJ4, KCNJ6, KCNK4, KCNMA1, KCNN2, KCNQ2, KCNT1, KCTD1, KCTD13, KCTD18, KDM2B,
KDSR, KIAA0319L, KIF13B, KIF16B, KIF19, KIF1A, KIF1B, KIF1C, KIF21A, KIF22, KIF5A, KIF6, KITLG, KL, KLC4, KLF10, KLF3, KLF4, KLHDC1, KLHL2, KLHL21, KLHL9, KLK11, KLK7, KLK8,
KNDC1, KRABD1, L3MBTL2, LAMP5, LANCL3, LARP6, LARS1, LCP1, LDLR, LDLRAD2, LEF1, LGALS8, LGI3, LHFPL1, LHFPL5, LHFPL6, LHX2, LHX6, LINC03122, LINGO1, LMBR1, LMBRD1, LMCD1, LMO3, LONRF2,
LOXL1, LPAR1, LPAR6, LPCAT1, LPIN1, LRGUK, LRP2BP, LRPPRC, LRRC49, LRRC4B, LRRC4C, LRRC7, LRRC70, LRRN3, LRTM2, LSM1, LSR, LYPD1, LYPD6, LZTS2, MAD1L1, MAML2, MAMLD1, MAP1LC3A, MAP1S,
MAP3K5, MAP7, MAP7D1, MAP9, MAPK10, MAPK9, MAPKAP1, MAPRE2, MAT2B, MB21D2, MBD6, MBP, MC4R, MCAT, MCF2L, MDH1, ME3, MECR, MED15, MED21, MEF2A, MEIS3, METTL18, METTL24, MFAP3L,
MFRP, MFSD8, MIB1, MICALL2, MITD1, MKKS, MLANA, MLC1, MLH1, MMGT1, MOG, MOGS, MON2, MOSPD2, MPDZ, MPP1, MPP2, MPP7, MRAP2, MRAS, MRFAP1, MRFAP1L1, MRO, MRPL10, MRPL11,
MRPL50, MRPS25, MRTFB, MSL3, MSTO1, MTCH2, MTHFD1, MTHFR, MTHFS, MTMR7, MTMR9, MTNR1A, MTREX, MTRF1, MTURN, MXI1, MYBBP1A, MYBPC1, MYCT1, MYH11, MYLK, MYO16, MYO18A, MYRIP, MYZAP,
N4BP3, NAP1L6P, NAPB, NARS1, NCEH1, NCKIPSD, NCOA7, NCOR2, NDEL1, NDNF, NDOR1, NDRG2, NDRG4, NDUFAF4, NDUFS1, NDUFS3, NECAB2, NEGR1, NEIL2, NEK4, NEK6, NELL1, NELL2, NEMP1, NEUROD6,
NFASC, NFIB, NFIC, NFKB1, NGLY1, NIM1K, NIPA1, NISCH, NKPD1, NKX6-2, NLK, NME7, NME9, NMNAT3, NMRK1, NODAL, NOG, NOL3, NOL9, NOS3, NOTO, NOVA1, NPAT, NPEPL1, NPNT,
NPTX1, NPY2R, NPY5R, NQO1, NR1D2, NR2E1, NRCAM, NRG1, NRGN, NRIP2, NSD2, NT5C2, NT5C3A, NT5DC1, NT5M, NTRK2, NUAK1, NUDT12, NUDT3, NUP153, NUP93, NWD1, NXPE3, NYAP1, OAT,
OLA1, OLFM3, OLIG2, OMA1, OPALIN, OPCML, OPN4, OPRD1, OR13A1, OR2S2, OR7A5, ORC4, OSBPL8, OTUD5, OTUD6B, P2RY13, P4HTM, PABPC5, PACS2, PACSIN1, PAFAH1B1, PAK6, PALM2AKAP2, PAPLN, PAQR6,
PARG, PARP3, PARP9, PARS2, PCCB, PCDH10, PCDH17, PCDH19, PCDH20, PCDH9, PCMT1, PCNP, PCNX4, PCP4, PCSK2, PCYT1B, PDE2A, PDE4B, PDE4C, PDE4DIP, PDE6B, PDE8A, PDE8B, PDHB, PDIA6,
PDP1, PDPR, PDYN, PEG3, PELI3, PEX1, PEX10, PEX5L, PGPEP1, PHACTR1, PHACTR3, PHC3, PHF14, PHF2, PHF24, PHF6, PHIP, PHKA2, PHLPP2, PHYHD1, PHYHIPL, PI4K2A, PI4KA, PIAS1, PIGH,
PIGT, PIP4K2A, PIP4P1, PIP5K1A, PIRT, PITPNM3, PKD1L2, PKIB, PKN1, PKP4, PLAAT3, PLCD1, PLCD3, PLD6, PLEKHA5, PLEKHB1, PLEKHH1, PLEKHM3, PLLP, PLPPR3, PLS3, PLXNA4, PLXNB3, PMS2, PNKD,
PNMA5, PNPLA5, PNPLA8, POLR2M, PON2, PORCN, PPFIA2, PPIA, PPIH, PPIL2, PPIL4, PPM1F, PPM1K, PPME1, PPP2R5A, PPP2R5C, PPP2R5D, PPP3CA, PPP4R3B, PRAF2, PRCC, PRDM10, PREX1, PRICKLE4, PRKAR1B,
PRKCB, PRKCD, PRKCG, PRKCZ, PRMT6, PRMT9, PRND, PRPF40A, PRPF40B, PRRG1, PRTFDC1, PRUNE1, PSD2, PSD4, PSMC6, PSMD10, PSMD9, PTER, PTGES3, PTGES3L-AARSD1, PTGR1, PTGS1, PTK2B, PTPDC1, PTPN5,
PTPN7, PTPRR, PUM1, PWWP3B, PXDC1, PYCR3, Q2LD45_HUMAN, QTRT1, R3HDM1, RAB14, RAB18, RAB24, RAB26, RAB27B, RAB2A, RAB2B, RAB40B, RAB4A, RAB5A, RAB6B, RAD52, RALB, RALYL, RAN, RANBP10,
RANBP2, RAP1B, RAP2A, RAP2C, RAPGEF4, RASD1, RASGEF1A, RASGRF2, RASGRP1, RASGRP2, RASSF8, RBBP6, RBM24, RBM25, RBM26, RBM4B, RBP7, RCVRN, RDX, REM1, RERG, RFC5, RGL2, RGPD8, RGS14,
RGS18, RGS19, RGS3, RGS4, RHOB, RHOBTB3, RHOT1, RHPN2, RIC3, RICTOR, RIPOR1, RLBP1, RMDN3, RNASEK, RNF111, RNF121, RNF13, RNF170, RNF20, RNF207, RNF208, RNPS1, ROM1, RPE65, RPF1,
RPH3A, RPL28, RPN1, RPRD1B, RPS6KA5, RPS6KC1, RRAGA, RRAGD, RRAS2, RRM2B, RRN3, RSL1D1, RSPO3, RTP5, RUFY2, RUNDC3A, RXFP1, RXFP3, RXRA, RYR2, S100A1, S1PR1, S1PR3, SAMD9L, SAP18,
SARAF, SASS6, SATB1, SBDS, SCAMP5, SCG2, SCN3B, SCNN1D, SCP2, SCRN1, SDCCAG8, SDHA, SDHC, SEC22C, SEC23A, SEC31A, SEL1L3, SEMA4F, SEMA5B, SEMA7A, SEPTIN2, SEPTIN3, SEPTIN4, SERINC1, SERPINA3,
SERPINE2, SERPINI1, SERTAD2, SESN2, SETD2, SETD3, SETDB2, SETX, SF1, SG223_HUMAN, SGCE, SGIP1, SGK1, SGSM3, SH2D5, SH3BP5L, SH3D19, SH3TC2, SHANK1, SHISA5, SHISA6, SHOC2, SIAE, SIAH3, SIRPB1,
SIRT5, SKAP2, SLC13A3, SLC14A1, SLC16A12, SLC16A14, SLC16A3, SLC16A4, SLC17A7, SLC18A2, SLC1A1, SLC1A2, SLC1A3, SLC1A4, SLC22A1, SLC22A15, SLC25A12, SLC25A23, SLC25A29, SLC25A34, SLC25A48, SLC26A4, SLC2A3, SLC30A3, SLC30A8,
SLC35E3, SLC35F1, SLC35F3, SLC37A3, SLC39A12, SLC39A14, SLC3A1, SLC43A2, SLC44A2, SLC4A10, SLC4A2, SLC4A3, SLC4A8, SLC60A1, SLC6A12, SLC6A17, SLC6A7, SLC6A8, SLC7A10, SLC7A8, SLC9D1, SLCO1C1, SLCO2B1, SLCO4A1, SLF1,
SLITRK1, SLITRK3, SMARCE1, SMC6, SMIM8, SMN1, SMN2, SMOC1, SMOX, SNAP25, SNN, SNRPF, SNRPG, SNTG1, SNX32, SOD2, SORD, SOX14, SPAG16, SPHKAP, SPIDR, SPIN1, SPIN3, SPOCK1, SPOCK2,
SPOCK3, SPP1, SPRY2, SQSTM1, SRD5A1, SRP9, SRPRA, SRSF2, STIM2, STK25, STKLD1, STMN4, STOML1, STOX1, STRIP1, STT3A, STUM, STXBP1, STXBP6, STYK1, SUCLG2, SULT1A1, SULT4A1, SUMO1, SUMO3,
SUN1, SUSD1, SVOP, SYBU, SYN1, SYNDIG1, SYNGR3, SYNPR, SYP, SYT1, SYT11, SYT16, SYT3, SYT5, SYVN1, TACO1, TAF11, TAF13, TAF6, TAFA1, TAFA2, TAFA5, TAMM41, TANGO2, TARDBP,
TAS2R1, TAX1BP1, TBC1D1, TBC1D2, TBCEL, TCAIM, TCF4, TDRD5, TDRD7, TENM2, TEPSIN, TESPA1, TFE3, TGFB1I1, THAP10, THEMIS, THRA, THY1, TIGD6, TIMM44, TIMM9, TIPE3, TLE5, TLK1, TLR4,
TMED10, TMED4, TMEFF1, TMEM108, TMEM128, TMEM130, TMEM132C, TMEM132D, TMEM144, TMEM158, TMEM165, TMEM185B, TMEM214, TMEM220, TMEM223, TMEM255A, TMEM273, TMEM41B, TMEM47, TMIE, TMTC1, TMTC3, TMX1, TNFAIP1, TNK2,
TNRC6B, TNS3, TOB1, TOR1A, TOR1B, TP53BP2, TPD52, TPGS2, TPK1, TPM1, TPP1, TPRG1L, TRAF1, TRAF5, TRAFD1, TRH, TRMT10B, TRPM3, TSC2, TSC22D1, TSNAX, TSPAN14, TSPAN7, TSPYL2, TSSK1B,
TTC8, TTYH2, TUBA8, TUSC2, TVP23A, TYW1, UBA6, UBAP1, UBE2A, UBE2E1, UBE2F, UBE2G1, UBE2J2, UBE2W, UBE4B, UBP1, UBQLN2, UCK1, UFL1, UGT2A1, ULK3, UNC5B, UPK3B, UPRT, UQCRC1,
USP12, USP16, USP34, USP39, USP4, USP43, USP45, USP54, UST, UTP11, VAMP7, VASP, VEZT, VMA22, VPS37C, VPS45, VPS8, VWA8, VWC2L, WDR36, WEE1, WFS1, WNT10B, WNT4, WSB2,
WTAP, WWC3, WWTR1, XPC, XPO1, YAF2, YI025_HUMAN, YIPF1, YWHAE, YWHAZ, ZBTB18, ZBTB33, ZBTB42, ZC3H12B, ZC3H6, ZCCHC4, ZCCHC9, ZDBF2, ZDHHC8, ZDHHC9, ZFP62, ZFP82, ZFP90, ZFTRAF1, ZMIZ2,
ZMYND11, ZMYND8, ZNF133, ZNF138, ZNF180, ZNF195, ZNF2, ZNF211, ZNF212, ZNF23, ZNF25, ZNF322, ZNF329, ZNF34, ZNF346, ZNF354B, ZNF384, ZNF41, ZNF439, ZNF442, ZNF48, ZNF506, ZNF540, ZNF569, ZNF584,
ZNF600, ZNF611, ZNF618, ZNF620, ZNF649, ZNF658, ZNF662, ZNF664, ZNF708, ZNF710, ZNF721, ZNF839, ZNG1B, ZSCAN1, ZSCAN18

Term: cerebral cortex
The surface layer of gray matter of the cerebrum that functions chiefly in coordination of sensory and motor information.
Identifier: BTO:0000233
Parent terms: part of cerebral hemisphere
Child terms with annotated genes: basal ganglion (867); cerebral lobe (1113)
